# CCT3

Organism: Homo sapiens
Source: miEAA, NPInter mature

microRNAs (5):
hsa-miR-1197 hsa-miR-221-3p hsa-miR-320b hsa-miR-376c-3p hsa-miR-665
